# Docetaxel Action Pathway

Organism: Mus musculus
Source: PathWhiz, Enrichment Map gene sets
Note: members projected from human orthologs

Genes (7):
- Abcb1a (ATP-binding cassette, sub-family B member 1A)
- Tubb1 (tubulin, beta 1 class VI)
- Abcg2 (ATP binding cassette subfamily G member 2 (Junior blood group))
- Abcc2 (ATP-binding cassette, sub-family C member 2)
- Tuba1b (tubulin, alpha 1B)
- Abcc1 (ATP-binding cassette, sub-family C member 1)
- Slco1b2 (solute carrier organic anion transporter family, member 1b2)

Identifier: PW000240
